# mitotic recombination-dependent replication fork processing

Organism: Candidozyma auris
Source: Gene Ontology annotations
Aspect: biological process
Evidence codes: IEA electronic annotation

Replication fork processing that includes recombination between DNA near the arrested fork and homologous sequences. Proteins involved in homologous recombination are required for replication restart.

Genes annotated directly: acts upstream of or within, IEA (9):
- B9J08_004693
- RAD51 (recombinase RAD51)
- B9J08_004166
- B9J08_005259
- B9J08_001222
- B9J08_005016
- B9J08_002675
- B9J08_002051
- B9J08_004463

Identifier: GO:1990426
Synonyms: homologous recombination-dependent replication fork processing; mitotic recombination involved in collapsed replication fork processing; mitotic recombination involved in recovery from replication fork arrest; mitotic recombination involved in recovery from replication fork stalling
Parent terms: is a replication fork processing; is a mitotic DNA replication maintenance of fidelity
